# ascospore-type prospore membrane formation

Organism: Aspergillus nidulans FGSC A4
Source: Gene Ontology annotations
Aspect: biological process
Evidence codes: IBA biological aspect of ancestor; IEA electronic annotation

The process in which the nascent membrane forms at the meiotic outer plaque and grows until closure occurs and forespores, or prospores, are formed.

Genes annotated directly (1):
- ANIA_03148 (sporulation-specific 71 family protein): involved in, IBA; IEA

Genes annotated directly: involved in, IEA (4):
ANIA_02224, ANIA_04997, ANIA_03594, sar1

Identifier: GO:0032120
Synonyms: forespore membrane biosynthesis; forespore membrane formation; FSM assembly; FSM biosynthesis; FSM formation
Parent terms: is a developmental process involved in reproduction; is a cellular component assembly involved in morphogenesis; is a membrane assembly; is a meiotic cell cycle process; part of ascospore-type prospore assembly
